Organism: Homo sapiens
Source: DSigDB
Evidence: kinase inhibitor profiling, GSK panel

Targets (1):
- SIK1 (salt inducible kinase 1): 11.44% of control activity at 1uM

Compound: GW432441X
